heparan sulfate proteoglycan catabolic process (GO:0030200)
Drosophila melanogaster, FlyEnrichr library GO Biological Process GeneRIF Predicted zscore

Set type: genes predicted for the term from their co-expression with genes already linked to it

Genes (73):
18w ab Ace AGO1 aPKC bchs beta-Spec bowl CadN chn ci Cip4 Cirl Dad dally DCP2 Dg DIP2 dlg1 Dll drl ec EcR ed emc
Eph Ephrin esn Fas3 fng fra fz2 heph Inx2 kug Lar Lrrk mirr mle Nf1 noc Nrg Nrx-IV ogre Pcf11 PlexA PlexB Psi sano sd
Sema1a Sema2b Shal sinu Sxl tara TBPH Ten-a ths tkv Tnks Toll-7 Tollo trn unc-13 unc-5 vari vn wit wnd Wnt5 zfh2 Zyx
